Set: Yellow fever virus anchored core protein C
Species: Homo sapiens
Database: Enrichr library Virus-Host PPI P-HIPSTer 2020
Set type: human proteins that interact, or are predicted to interact, with a virus or viral protein
Resource: http://phipster.org/

Genes (25):
APP, B2M, BAG3, CTNNB1, CUL1, EP300, ESR1, HSPA5, HSPA8, MSN, NPM1, PLS3, PSMD1, RAD23B, SFN, STAT3, SUMO2, UBC, UBD, YWHAB, YWHAE, YWHAG, YWHAH, YWHAQ, YWHAZ
